Set: KNS-42
Species: Homo sapiens
Database: Harmonizome dataset GDSC Cell Line Gene Expression Profiles
Set type: cell line
Association: gene-cell line associations by differential expression of gene across cell lines
Measurement: gene expression by microarray

High expression (226):
PPP1CB, AQP4, TLR4, LHCGR, CNR1, GFAP, SFRP4, RBM7, PZP, MALT1, QKI, CDADC1, CHN1, NR2E1, OSBPL11, GPM6B, SEPTIN2, DHX40, SCN1A, ACVR2A, KLHL20, FNDC4, CCL2, SLC16A1, DOK5,
UNC50, CD302, SPARCL1, CTNNA2, PSRC1, A2M, KIFAP3, LEFTY2, PGM3, CHST5, CYP2C8, PEX12, TMEM131, EID1, SPAG16, UBE2L3, PTPN9, NFE2L2, ICE2, ALDH3A2, SEC61B, SALL1, JAM2, BCL9, KIDINS220,
DKFZP564C152, RTN4, KCNJ6, STON1, DNAI4, DPYD, SORBS1, PGRMC1, NXT2, LRP4, TP53BP1, RMST, SNX3, PI15, MRPL19, CYP39A1, CACNA2D3, FN3KRP, ACYP2, SNX19, ROM1, MRPS6, SPCS2, TAB2, SAP30BP,
ZFAND6, ENPP4, EMC6, GRIA1, CETN2, PRDX6, PARP11, ARID5B, SERINC1, MED9, HSD17B12, FZD7, FZD3, EFHC1, UBA3, CCN2, IQCK, FYN, DRG1, AMBN, DMTF1, MAPRE3, KPNA3, LRP1B, CDO1,
CASP5, ACAD8, MSTN, CHST10, PIGG, IARS1, PTPN12, ADGRV1, NPY2R, PIPOX, RAB5A, LIPA, PDGFRA, TMEM115, SOX2, TUBB2A, CLIC5, GABARAPL2, ITGAV, LRRN3, PLCE1, NTRK2, EN1, GPC4, WDR44,
HNRNPH2, MAOB, DIRAS3, PACRG, NCOA1, TSPYL1, EML1, LAMTOR2, CHMP5, STXBP3, PPP4R3B, PODXL, TRIM37, DIRAS2, NRXN3, SCRG1, GPM6A, HS6ST1, RNF13, MAGI2, IFT57, ZIC1, NLGN1, RFPL3, CDK2AP1,
MMRN1, UBE2E1, TNIK, CALM2, DHRS7B, PRRX1, ECHDC1, TOR1AIP1, ZFAND5, BBS1, ACP1, GOLGA8B, UQCR10, FLG, PDP1, TMEM47, NGRN, TMX2, LMBRD1, CHN2, PCDHB1, ZKSCAN5, CHIC2, LHFPL6, ST6GALNAC5,
RAB36, SRGAP3, DIPK1A, BAALC, MYH10, MARCKS, DMXL1, RND2, SRP14, DSC1, GJA1, NOX4, PTPRZ1, CNIH3, SOCS3, TUBA8, TSLIG3A, CYBRD1, ITGAE, CLU, RASGRP3, DCAKD, TMEM43, AASS, TNNI1,
COL11A1, GAP43, SPOCK2, RIT1, DNALI1, RCN2, PDZRN3, LAPTM4A, RNF103, FKTN, ZNF117, REXO2, GRIA3, TSPAN12, RWDD2A, APOL5, PTCD3, IFT22, SRI, GREM1, SEPTIN7, TMEM126B, YWHAQ, FEZ1, GBE1,
USP34

Low expression (223):
ZDHHC13, ZNF8, PHLDA3, RAD54L, MATK, ARHGAP35, CRYBG1, PAICS, NAP1L4, SLC29A1, NADK, PRRC2B, RGS19, SIRAL2, MAP2K7, PACSIN2, NUP214, HMGA1, TRIB1, PABPC3, FHOD1, CPSF1, MAPKAPK3, RCOR1, PPCDC,
IMPDH1, INTS1, ENTPD5, SREBF2, VRK2, RAPGEF6, BCL7A, HNRNPA3P1, NDRG1, HMGN2, INTS11, ARL4D, ADAM15, FBXO42, ACSL1, HAAO, MICU1, PABPC1, TMEM40, DHCR24, RNF39, PPP3R1, LMNB1, CDK11B, ZNF768,
HMGN1, EIF3E, MTUS1, PRKCZ, ANXA6, TRPV4, IPO4, DYM, HDHD3, RGS16, FRMPD1, GNB1, H1-3, PRF1, SORD, ZCWPW1, PSMD13, DIAPH1, PCDH11Y, SNX6, JAG2, RNF44, BET1L, VWA1, LY6E,
ADM, CYBA, CYRIB, WRAP73, NRDC, MAP6D1, IL1R2, H4C2, TCF20, NOC2L, CDCA4, NFATC4, CSRP1, NSMCE2, AGTR2, ETS2, LSG1, RAMP3, PFKL, FKBP5, RPP21, GATA2, AIRE, STMN1, ESM1,
PRDM2, ACOT7, TTLL5, RUSC2, LRRC47, MPL, TMEM51, WWP1, ORC1, ZNF250, TRPC4AP, MYBL2, PTPRU, CBLIF, LIG1, RHBDF2, HSPBP1, MSI1, FLI1, IQSEC1, PIK3C2B, OR2S2, EIF3D, DVL1, CERS4,
ANGEL1, SPSB1, PTPRM, ARHGAP24, CFAP45, FUT2, CLN8, PA2G4, SRP72, NSD3, MFN2, SLC37A1, KLHDC4, IMPDH2, ERO1A, PGLYRP4, NAT10, H2BC5, TAS2R14, BRWD1, NCOA3, FHL3, IL1B, PRKDC, SLC35E2A,
PANK4, FXYD5, CIZ1, ADAM28, MCPH1, ROR1, DENND3, PLAAT2, ENOSF1, PRSS1, MIF, MBP, TNFAIP8, CEP104, LRCH1, LGALS9, RRM1, ADCY7, MRFAP1L1, VRK1, RDH16, SAMM50, GSK3B, LARP1, ZFAND1,
NFE2L3, CYC1, RABGGTA, GGA2, TMCO6, SH3GL2, CDC25C, WFDC2, DDB2, TMEM109, CXCL1, DDX11, TSKU, SAMD14, GIT1, ARHGAP45, RPL8, MRPS27, MSR1, TNK2, NACA2, TRMU, AEN, BLCAP, DYRK2,
RBM15, LDHA, DES, DDX27, MRPS31, UIMC1, TBX10, SMARCD2, PRIM1, TNNI3, AKT1, PHACTR4, PEX5L, PTP4A3, CCHCR1, H6PD, SPANXC, KHDRBS2, STK24, LCP1, EIF2S1, PDXK, FLT3LG
